Organism: Homo sapiens
Source: Enrichr library lncHUB lncRNA Co-Expression
Set type: genes whose expression correlates most with the named gene across public RNA-seq samples
Resource: https://amp.pharm.mssm.edu/lnchub/

Genes (100):
TNRC6B, OR51C1, MALT1, ELK4, ZNF717, NHLRC2, ZNF124, SPATA31G1, BLTP1, BRWD1, ZNF782, OCLM, NOTCH2NLA, VPS13B, MYSM1, ATAD2B, UBN2, CCDC7, OR1L6, VPS13C, ZBTB37, MGA, TAS2R46, RC3H1, ZC3H6,
SPDYE1, ZNF484, RALGAPA1, OR2D2, OR51T1, TAS2R19, PLEKHA3, RAX, ATXN1, OR2A2, LPP, TYW5, SPMIP2, HELZ, INO80D, STX17, TAS2R30, ZBED6, ANKRD61, BRAF, OR1L4, TAS2R13, MAP3K2, NFAT5, HAPSTR1,
GDAP2, N4BP2L2, KCNRG, SPDYE5, C11orf65, BIRC6, USF3, DDI2, ZBTB20, ZNF852, LCOR, POU5F2, UTRN, OR51A7, OR51F2, POTEM, ZNF587B, DIP2C-AS1, BAZ2B, CPLANE1, ZNF483, TAS2R50, ADAM20, ANKRD36B, DEFB121,
PBOV1, ANKRD36, MBD5, WDR74, ZNF460, PRSS48, ZNF891, AGO3, ALMS1, KMT2C, CHD9, USP45, PHC3, BDP1, OR51S1, TAS2R31, GPR52, GPR18, ANKAR, GCNT7, ASH1L, ERCC6L2, TAS2R4, TAS2R3, SHPRH

Set: ZBTB20-AS5
